Organism: Homo sapiens
Source: ChEA3 tissue library, osteoblast
Content: genes co-expressed with the factor in samples of this tissue

Co-expressed genes (300):
NPRL3, SAMD1, FGD1, TFE3, PIGT, PRKCSH, PRX, CCDC97, CARM1, JMJD8, CTDSP1, PPARD, SCAMP2, SCX, PCOLCE, PIK3R2, ZFAND3, CDC42EP1, GPAA1, ATXN2L, ZNF575, RARA, EPN1, AKT1S1, RFX1,
CTDNEP1, MAPK7, MLLT1, SLC6A9, ZNF777, RNPEPL1, UBTF, RAVER1, TAF6, ZBTB45, TGFB1, LMF2, ARHGEF1, PRCC, ZNF865, SCAF1, EHD2, TSSK6, SRM, R3HDM4, TMEM256-PLSCR3, CHERP, ATN1, VAV2, SETD1A,
RELA, ZNF384, PTPN23, MOB3A, PRAF2, CIC, AC002310.11, ZNF598, RNF187, SP2, SYVN1, FBRS, TMEM250, CCDC9, TCF3, ATP13A1, WIZ, FAAP100, SCAMP4, BRD3, STRN4, TMEM184B, PIP5K1C, EFEMP2, ZC3H18,
MAP7D1, MED15, TBL1X, CIZ1, CD99, ARHGDIA, CNOT3, RTL8C, NCOR2, HIRA, NUCB1, MAP1S, TSC22D4, NAA60, HNRNPA0, FRS3, BSG, NRSN2, FSCN1, LRFN4, AP2A2, CCDC8, BRD4, FLRT1, TMEM161A,
COL6A2, FIZ1, PRR12, GPSM1, SKI, MGRN1, RIPOR1, DRD4, ACTMAP, SYDE1, ARAF, AC074141.1, DOT1L, FBRSL1, CASKIN2, TMEM214, RUSF1, ANKRD11, SMPD4, SH3GL1, CHID1, YIPF3, EMILIN1, DCTD, ADM2,
ERF, HNRNPUL1, RAB11B, POM121, BET1L, PCDHA1, BTBD2, ATXN7L3, ZDHHC8, CYB5R3, HTRA1, PACS1, PLD3, POM121C, SLC1A5, FOXP4, ZNF764, LONP1, PANO1, SORBS3, NCOA5, AP4M1, RP11-460E7.8, HNRNPUL2-BSCL2, SDF4,
DVL1, SCMH1, KLC2, GGN, FKBP10, MKNK2, MUM1, INTS15, MTX1LP, ZNF696, CSNK1G2, GAS2L1, CHPF, CPSF7, RP4-669L17.8, IGF2BP2, CAMTA2, MAN2B1, OS9, SNAPC2, MAZ, CLPTM1, AC004951.5, PTGER2, SIAH2,
RXRA, PRKACA, FAM89B, MBD6, PRR14, B3GALT6, LDLRAD3, TUT1, CREB3L1, TBC1D10B, FHIP2B, SERPINF1, TEX261, SLC35H1, ENTREP3, AC006014.7, INF2, AXIN1, AMPD2, RNF4, C17orf107, PRRC2A, MLXIP, VN1R5, SOX12,
NAXD, RP11-1277A3.2, BLOC1S3, REXO1, GPT2, SLC35A4, FIBIN, KRI1, TNFRSF1A, DUSP5P1, CSK, AP2A1, BCAR1, ST3GAL2, GRK2, HSF1, TESK1, TMEM39B, RP11-697E2.7, PCGF2, COL9A2, TAF4, SEPTIN9, CMIP, CASP5,
YIF1A, SPON2, CHAC1, CORO2B, CXXC1, C16orf46, BGN, RERE, GLI2, CLEC14A, P3H4, MRC2, PCK2, B4GALT2, MIDN, UBXN6, SSBP4, EP400, RBCK1, PHF13, PPDPF, CTC-487M23.8, MAP2K5, CBARP, DENND4B,
EVL, SLC75A1, PPIL2, C17orf100, TBX19, PCDHGC3, USF2, FAM234A, MYC, NR2F1, PYGO2, ZFPL1, MED16, SSBP3, HRH1, SHMT2, MSTO2P, SF1, NCLN, ATG9A, POLRMTP1, IL20RB, RNH1, CPTP, PYCR1,
SEC16A, RHOT2, SIGMAR1, TBC1D13, NCK2, OTUD5, CDK16, ENG, GOLGA2, CBX4, CCDC85A, SLC35A2, NAB2, CSNK1D, PCDHGA3, ENTPD6, CISH, SLC13A1, FOXK2, MARK2, CCDC92, KLF2P1, ZNF653, KLF16, MTA1

Transcription factor: ZNF213 (zinc finger protein 213)
